Organism: Homo sapiens
Source: DISEASES (Jensen lab), knowledge channel; confidence from 1 to 5

Genes annotated directly: confidence 4, UniProtKB-KW (33):
IL17RD, PROKR2, KISS1, GNRH1, SEMA3A, HS6ST1, ANOS1, KISS1R, SPRY4, NDNF, SMCHD1, PNPLA6, PROK2, CPE, TAC3, FEZF1, RNF216, CHD7, TACR3, LHB, FGF8, WDR11, NSMF, FGF17, FLRT3,
GNRHR, DMXL2, NHLH2, FSHB, TCF12, DUSP6, PRDM13, FGFR1

Genes annotated directly: confidence 3, AmyCo (6):
C1QA, C1QC, CST3, APOE, APP, C1QB

Genes annotated directly: confidence 5, MedlinePlus (7):
- ABAT (4-aminobutyrate aminotransferase)
- ABCA3 (ATP binding cassette subfamily A member 3)
- ABCB7 (ATP binding cassette subfamily B member 7)
- ELN (elastin)
- GTF2I (general transcription factor IIi)
- MECP2 (methyl-CpG binding protein 2)
- RAI1 (retinoic acid induced 1)

Further genes annotated to more specific terms (3):
- ORAI1 (ORAI calcium release-activated calcium modulator 1)
- STIM1 (stromal interaction molecule 1)
- AADAC (arylacetamide deacetylase)

Term: chromosomal duplication syndrome
A chromosomal disease that has material basis in extra copies of a chromosomal region.
Identifier: DOID:0060429
Synonyms: chromosomal duplication; chromosomal duplications; chromosome duplication; chromosome duplications
Parent terms: is a chromosomal disease; is a syndrome; is a Chromosome Aberrations
Child terms with annotated genes: chromosome 22q11.2 microduplication syndrome (1); syndromic X-linked intellectual disability Lubs type (1); 7q11.23 duplication syndrome (2); Klinefelter syndrome (33); Trisomy (12)
